GPI anchor biosynthetic process (GO:0006506)
Drosophila melanogaster, FlyEnrichr library GO Biological Process 2018

Set type: genes annotated to a Gene Ontology biological process

Genes (32):
CG13978, CG15880, CG4907, CG5342, CG6790, CG7990, Dpm1, Dpm2, Dpm3, GAA1, Mppe, PGAP2, PGAP3, PGAP5, PIG-A, PIG-B, PIG-C, PIG-G, PIG-H, PIG-K, PIG-L, PIG-N, PIG-O, PIG-P, PIG-Q,
PIG-S, PIG-T, PIG-U, PIG-V, PIG-Wa, PIG-Wb, PIG-Z
